vacuolar protein processing
Canis lupus familiaris, Gene Ontology annotations

Protein processing that takes place in the vacuole. Most protein processing in the vacuole represents proteolytic cleavage of precursors to form active enzymes.

Identifier: GO:0006624
Parent terms: is a protein processing
Aspect: biological process
Evidence codes: IBA biological aspect of ancestor; IEA electronic annotation

Genes annotated directly (2):
- LGMN (legumain): involved in, IBA; IEA
- TMEM208 (transmembrane protein 208): involved in, IEA
